# Polyarticular arthropathy

Organism: Homo sapiens
Source: Human Phenotype Ontology gene annotations

Genes with this phenotype in their diseases (2):
- PRG4 (proteoglycan 4): Camptodactyly-arthropathy-coxa-vara-pericarditis syndrome (ORPHA:2848, very frequent)
- CCN6 (cellular communication network factor 6): Progressive pseudorheumatoid dysplasia (ORPHA:1159, very frequent)

Further genes annotated to more specific terms (50):
- BANK1 (B cell scaffold protein with ankyrin repeats 1)
- BLK (BLK proto-oncogene, Src family tyrosine kinase)
- C4A (complement C4A (Chido/Rodgers blood group))
- C4B (complement C4B (Chido/Rodgers blood group))
- CD244 (CD244 molecule)
- CIITA (class II major histocompatibility complex transactivator)
- CR2 (complement C3d receptor 2)
- CTLA4 (cytotoxic T-lymphocyte associated protein 4)
- DMP1 (dentin matrix acidic phosphoprotein 1)
- DNASE1 (deoxyribonuclease 1)
- DOCK11 (dedicator of cytokinesis 11)
- ENPP1 (ectonucleotide pyrophosphatase/phosphodiesterase 1)
- ETS1 (ETS proto-oncogene 1, transcription factor)
- FCGR2B (Fc gamma receptor IIb)
- FCGR3B (Fc gamma receptor IIIb)
- HLA-B (major histocompatibility complex, class I, B)
- HLA-DPA1 (major histocompatibility complex, class II, DP alpha 1)
- HLA-DPB1 (major histocompatibility complex, class II, DP beta 1)
- HLA-DRB1 (major histocompatibility complex, class II, DR beta 1)
- IGHG1 (immunoglobulin heavy constant gamma 1 (G1m marker))
- IL10 (interleukin 10)
- IL36RN (interleukin 36 receptor antagonist)
- IRAK1 (interleukin 1 receptor associated kinase 1)
- IRF5 (interferon regulatory factor 5)
- ITGAM (integrin subunit alpha M)
- JAZF1 (JAZF zinc finger 1)
- KIAA0319L (KIAA0319 like)
- MECP2 (methyl-CpG binding protein 2)
- MEFV (MEFV innate immunity regulator, pyrin)
- NFKBIL1 (NFKB inhibitor like 1)
- NLRP1 (NLR family pyrin domain containing 1)
- NLRP3 (NLR family pyrin domain containing 3)
- NOD2 (nucleotide binding oligomerization domain containing 2)
- P4HA2 (prolyl 4-hydroxylase subunit alpha 2)
- PDCD1 (programmed cell death 1)
- PIK3CD (phosphatidylinositol-4,5-bisphosphate 3-kinase catalytic subunit delta)
- PRTN3 (proteinase 3)
- PTPN22 (protein tyrosine phosphatase non-receptor type 22)
- PXK (PX domain containing serine/threonine kinase like)
- SLC22A4 (solute carrier family 22 member 4)
- SPP1 (secreted phosphoprotein 1)
- STAT3 (signal transducer and activator of transcription 3)
- STAT4 (signal transducer and activator of transcription 4)
- TLR7 (toll like receptor 7)
- TNFAIP3 (TNF alpha induced protein 3)
- TNFRSF1A (TNF receptor superfamily member 1A)
- TNFSF4 (TNF superfamily member 4)
- TNIP1 (TNFAIP3 interacting protein 1)
- TREX1 (three prime repair exonuclease 1)
- UBE2L3 (ubiquitin conjugating enzyme E2 L3)

Identifier: HP:0005195
Parent terms: is a Arthropathy
Child terms with annotated genes: Polyarticular arthritis (50)
